# X-Linked Centronuclear Myopathy

Organism: Homo sapiens
Source: Harmonizome dataset DisGeNET Gene-Disease Associations
Set type: disease
Association: gene-disease associations curated from genetic association studies
Measurement: genetic association by data aggregation from genome-wide association and other genetic association studies

Genes (29):
- MAMLD1 (mastermind like domain containing 1)
- GABRA3 (gamma-aminobutyric acid type A receptor subunit alpha3)
- DNM2 (dynamin 2)
- REG1A (regenerating family member 1 alpha)
- TPM2 (tropomyosin 2)
- MTM1 (myotubularin 1)
- SLC25A3 (solute carrier family 25 member 3)
- MTMR14 (myotubularin related protein 14)
- MTMR2 (myotubularin related protein 2)
- ATP2B3 (ATPase plasma membrane Ca2+ transporting 3)
- NEFL (neurofilament light chain)
- DES (desmin)
- ORAI1 (ORAI calcium release-activated calcium modulator 1)
- TPM3 (tropomyosin 3)
- PTPRU (protein tyrosine phosphatase receptor type U)
- MTMR12 (myotubularin related protein 12)
- RYR1 (ryanodine receptor 1)
- ACHE (acetylcholinesterase (Yt blood group))
- CCDC78 (coiled-coil domain containing 78)
- MYH7 (myosin heavy chain 7)
- VIM (vimentin)
- MBNL1 (muscleblind like splicing regulator 1)
- ACTA1 (actin alpha 1, skeletal muscle)
- CMTM1 (CKLF like MARVEL transmembrane domain containing 1)
- SELENON (selenoprotein N)
- BIN1 (bridging integrator 1)
- MTMR1 (myotubularin related protein 1)
- IDS (iduronate 2-sulfatase)
- STIM1 (stromal interaction molecule 1)

Link: https://www.disgenet.org/browser/0/1/0/C0410203
